Organism: Bos taurus
Source: Gene Ontology annotations
Aspect: biological process
Evidence codes: IEA electronic annotation; ISS sequence or structural similarity

Genes annotated directly (3):
- TFEB (transcription factor EB): involved in, IEA
- IGF2 (insulin like growth factor 2): involved in, ISS
- PKD1 (polycystin 1, transient receptor potential channel interacting): involved in, IEA

Further genes annotated to more specific terms (9):
- BMP7 (bone morphogenetic protein 7)
- GCM1 (glial cells missing transcription factor 1)
- TMED2 (transmembrane p24 trafficking protein 2)
- HES1 (hes family bHLH transcription factor 1)
- GGNBP2 (gametogenetin binding protein 2)
- HAND1 (heart and neural crest derivatives expressed 1)
- E2F7 (E2F transcription factor 7)
- PLK4 (polo like kinase 4)
- E2F8 (E2F transcription factor 8)

GO term: embryonic placenta development
The embryonically driven process whose specific outcome is the progression of the placenta over time, from its formation to the mature structure. The placenta is an organ of metabolic interchange between fetus and mother, partly of embryonic origin and partly of maternal origin.
Identifier: GO:0001892
Synonyms: fetal placenta development
Parent terms: is a embryonic organ development; part of in utero embryonic development; part of placenta development
Child terms with annotated genes: embryonic placenta morphogenesis (2); cell differentiation involved in embryonic placenta development (5); labyrinthine layer development (4)
